Regulatory T(Treg) cell_Lung_Mouse
Mus musculus (genes given as human orthologs), Harmonizome dataset CellMarker Gene-Cell Type Associations

Regulatory T(Treg) cell cell from Lung tissue from Mouse (CL_0000815) (CellMarker)

Set type: cell type
Association: gene-cell type associations by data aggregation
Measurement: association by data aggregation

Genes (16):
- TNFRSF4 (TNF receptor superfamily member 4)
- PDCD1 (programmed cell death 1)
- SDF4 (stromal cell derived factor 4)
- CST7 (cystatin F)
- KLRG1 (killer cell lectin like receptor G1)
- WLS (Wnt ligand secretion mediator)
- TNFRSF9 (TNF receptor superfamily member 9)
- IL2RA (interleukin 2 receptor subunit alpha)
- CD3E (CD3 epsilon subunit of T-cell receptor complex)
- THY1 (Thy-1 cell surface antigen)
- ACP2 (acid phosphatase 2, lysosomal)
- IKZF2 (IKAROS family zinc finger 2)
- NT5E (5'-nucleotidase ecto)
- FOXP3 (forkhead box P3)
- ITGB8 (integrin subunit beta 8)
- IL12A (interleukin 12A)
